Gene set: DG(20:0/0:0/16:1n7)
Species: Homo sapiens
Database: Harmonizome dataset HMDB Metabolites of Enzymes
Link: http://www.hmdb.ca/metabolites/HMDB56066
Set type: metabolite
Association: protein-metabolite associations by manual literature curation
Measurement: association by literature curation

Genes (108):
ARAF DGKG MYO9B PLPP3 CDIPT PLCD1 CIT CDC42BPB SGMS1 RASGRP1 KSR2 DAGLA ROCK1 MOGAT2 KSR1 PLCG1 PLCH1 PLCD4 DGAT1 AGK PRKCQ PRKCZ PLPP2 CDS2 CHPT1
PRKCD UNC13B AWAT2 PLEKHM3 PNLIPRP3 RASGRP4 PRKCI PRKD2 PLCG2 TRPC6 AKAP13 CDC42BPG DGKQ LPL PRKCB DGKA DGKK PLCD3 GMIP DGKB TRPC7 PNLIP TNS2 UNC13C ROCK2
PRKCA PLCE1 DGAT2 LIPF PLCB1 PNLIPRP1 PLCH2 PLPP1 PGS1 PLCB2 PRKD3 DGKE PNPLA3 CDS1 PLCB3 PLEKHM1 TRPC3 GAL3ST1 RAPGEF2 AWAT1 ARHGEF2 PNPLA4 DGAT2L6 PRKCE RASSF1
LIPC BRAF PNPLA2 RASGRP2 DGKH ARHGAP45 RAF1 PRKD1 STAC3 PNLIPRP2 DAGLB MOGAT3 VAV2 VAV3 ARHGEF28 MOGAT1 PLCB4 PRKCH UNC13A PLCZ1 LIPE PITPNM1 PRKCG SLC27A1 DGKI
LIPG CEL ARHGAP29 SGMS2 CDC42BPA PCYT1A DGKD DEF8
